MS4A5 (Homo sapiens): relations recorded in curated interaction databases

MS4A5 interacts with CFTR (IntAct/BioGRID) [PMID 17110338].